# Short Qt Syndrome

Organism: Homo sapiens
Source: Harmonizome dataset DisGeNET Gene-Disease Associations
Set type: disease
Association: gene-disease associations curated from genetic association studies
Measurement: genetic association by data aggregation from genome-wide association and other genetic association studies

An autosomal dominant disease that is characterized by heart arrhythmia defined as a short QT interval on an EKG (less than 300 ms) that does not significantly change with heart rate, tall and peaked T waves, and a structurally normal heart. (Human Disease Ontology, DOID_0050793)

Genes (10):
CACNA1C, CACNA2D1, KCNE1, KCNH2, KCNJ2, KCNQ1, MYPN, RYR2, SLC4A3, SNTA1

Link: https://www.disgenet.org/browser/0/1/0/C1865018
